Organism: Homo sapiens
Source: Harmonizome dataset InterPro Predicted Protein Domain Annotations
Set type: protein domain
Association: protein-protein domain associations by sequence similarity to domain signatures
Measurement: association by computational motif search

Genes (11):
ADIPOR1 ADIPOR2 MMD MMD2 PAQR3 PAQR4 PAQR5 PAQR6 PAQR7 PAQR8 PAQR9

Gene set: AdipoR/Haemolysin-III-related
Link: https://www.ebi.ac.uk/interpro/entry/IPR004254
